Gene set: ktn1
Species: Homo sapiens
Database: Harmonizome dataset GeneRIF Biological Term Annotations
Description: kinectin 1 (kinesin receptor). This gene encodes an integral membrane protein that is a member of the kinectin protein family. The encoded protein is primarily localized to the endoplasmic reticulum membrane. This protein binds kinesin and may be involved in intracellular organelle motility. This protein also binds translation elongation factor-delta and may be involved in the assembly of the elongation factor-1 complex. Alternate splicing results in multiple transcript variants of this gene. [provided by RefSeq, Aug 2012] (NCBI Entrez Gene Database, 3895)
Set type: biological term
Association: gene-biological term associations from literature-supported statements describing functions of genes
Measurement: association by literature curation

Genes (3):
- KTN1 (kinectin 1)
- MAP3K20 (mitogen-activated protein kinase kinase kinase 20)
- ROCK1 (Rho associated coiled-coil containing protein kinase 1)
